# ISX human tf ARCHS4 coexpression

Organism: Homo sapiens
Source: Enrichr library ARCHS4 TFs Coexp
Set type: genes whose expression correlates most with the named gene across public RNA-seq samples
Resource: http://amp.pharm.mssm.edu/archs4

Genes (299):
GALNT4 ZG16 CDX2 OLFM4 B3GALT5 IL22RA1 ERBB3 ADGRG7 SOWAHA PRR15L SACK1E XDH B3GNT3 HSD17B11 PYY TPRN GPA33 ATP1A1 MISP CEACAM1 MYRFL KRT20 MOGAT2 TINAG PCK1
GDA UGT2A3 ERICH4 ACOX1 CGN RNF128 LGALS2 MYO1D DEFA6 TMIGD1 EPHX2 UGT1A10 CDHR5 SHROOM3 FAM3B NHERF4 CA7 ACE2 MS4A10 TRIM15 PRSS8 SPINK4 CA4 PTPRH CLCA1
ABCG2 MAOA ENTPD8 SLC23A1 SLC39A5 SLC10A2 EPS8L3 RETNLB SLC46A3 CBLC CAPN9 CALML4 NBL1 REG3A MALRD1 MUC2 EPCAM SLC7A9 CHP2 DPP4 LYPD8 SUCLG2 RBP2 ENPP7 FCGBP
ESRRA TMEM54 RP11-77K12.7 CAPN5 FAM3D SLC13A1 HPGD NXPE2 ANO9 TRPM6 MUC17 HKDC1 ATOH1 MGAM ACADS KHK TMPRSS2 IGHV3-74 ENTPD5 JCHAIN OTOP2 SLC1A1 PPP1R14D POF1B CREB3L3
GBA3 DMBT1 REG4 RNF186 TM4SF20 HHLA2 SLC5A1 CPO GUCY2C RAPGEFL1 SEMA4G NR1I2 MYO15B HTR4 AGR2 APOA4 ATP10B CCDC68 ST6GALNAC1 SDCBP2 HNF4A CYP2J2 PHGR1 CLDN23 MUC3A
VILL AMN ADH1C AQP8 SLC26A2 SLC17A4 TJP3 DQX1 ARHGEF16 CLDN4 CCL25 MS4A12 PBLD CLDN7 MEP1A CDHR2 MALL DSC2 GUCA2A ITLN1 C17orf78 FABP2 GPR160 SLC5A12 GNA11
ADTRP LRRC19 NR1H4 NLRP6 GPX2 PCK2 TUBAL3 SLC9A3 SLC15A1 RBM47 FABP6 GMDS ANKS4B URAD TBX10 BTNL3 MUC13 CTNND1 C11orf86 MTTP ST14 SLC5A9 CDX1 CORO2A GCNT3
NXPE4 UNC5CL DGAT1 SLC51B USH1C SI C1orf115 PLCB3 ALDOB HSD11B2 NAALADL1 ATP8B1 BTNL8 PLS1 SMPDL3A CCL11 CYP4F2 HNF4G AHCYL2 ACE PRR15 SLC6A19 PLEKHG6 VDR HSD17B2
ETHE1 REP15 SULT1B1 CDH17 AOC1 IHH CLDN3 LRRC66 TMEM82 EPS8L2 CYP4F12 CLDN15 XPNPEP2 ACSL5 MYO1A UGT1A8 MST1R AGR3 KCNK5 TSPAN8 GPR15LG KCNJ13 SMPD3 CLCA4 PIGR
ITLN2 SLC44A4 PLA2G2A DEFA5 MTMR11 TM6SF2 BAIAP2L2 TMEM238L NR3C2 FXYD3 PRAP1 AKR7A3 SOWAHB NAT2 SLC13A2 NEURL1B ZZEF1 SLC3A1 CDC42EP5 APOBEC1 INAVA ELF3 TFF3 IGHA2 ANPEP
NXPE1 CES3 ARL14 CEACAM7 SELENOP MYO5B CES2 FUT3 SPINT1 CDKN2B TRIM31 GUCA2B TDP2 LLGL2 TST PLB1 GIPC2 SLC26A3 GBP3 MGAT4B TMEM253 UGT2B17 UGT1A5 MUC12 ENPEP
KLF5 CYP2C18 HEPH MYO7B CCL15-CCL14 TMEM45B CLRN3 ADAMDEC1 DHRS11 OTC BCL2L15 EPB41L4B DPEP1 OAT DSG2 GGT6 SELENBP1 LRRC31 MYH14 FABP1 RETSAT SLC9A2 VIL1 MEP1B
